GO term: positive regulation of protein localization to membrane
Species: Rattus norvegicus
Database: Gene Ontology annotations
Description: Any process that activates or increases the frequency, rate or extent of protein localization to membrane.
Identifier: GO:1905477
Synonyms: positive regulation of protein localisation in membrane; positive regulation of protein localization in membrane; up regulation of protein localisation in membrane; up regulation of protein localization in membrane; up regulation of protein localization to membrane; up-regulation of protein localisation in membrane
Parent terms: is a positive regulation of cellular process; is a positive regulation of protein localization; is a regulation of protein localization to membrane
Regulates: positively regulates protein localization to membrane
Child terms with annotated genes: positive regulation of protein localization to plasma membrane (69); positive regulation of protein localization to ciliary membrane (1); positive regulation of receptor clustering (19); positive regulation of t-SNARE clustering (1); positive regulation of protein localization to basolateral plasma membrane (1)
Aspect: biological process
Evidence codes: IEA electronic annotation; IMP mutant phenotype; ISO sequence orthology

Genes annotated directly (3):
- Slc5a3 (solute carrier family 5 member 3): acts upstream of or within, ISO
- Ap2b1 (adaptor related protein complex 2 subunit beta 1): involved in, IMP PMID:19240038
- Clasp2 (cytoplasmic linker associated protein 2): involved in, IMP PMID:22992739

Genes annotated directly: involved in, IEA; ISO (6):
Pik3ca Dsg3 Necab2 Prkn Pdzk1 Pkp1

Further genes annotated to more specific terms (89):
Rack1 Kif5b Dag1 Lrp4 Trem2 Myo5c Wnk3 Rer1 Dsg1 Ptpn9 Nsf Epha2 Lrp1 Tnfaip6 Stac2 Kcnj11 Sorbs1 Dlg1 Cacng2 Ezr Ppp1r9b Vil1 Rangrf Acsl3 Mir223
Atp2c1 Commd1 Akt1 Lama1 Rab11a Pls1 Ssh1 Pdpk1 Ppfia1 Lamb1 Rab11fip2 Sptbn1 Itga3 Cln3 Rhog Wnt3a Egfr Actr3 Ramp3 Prkci Cnpy4 Stac3 Clip3 Prnp Ptn
Arhgef16 Musk Cib1 Gper1 Cnst Lgals3 Cd81 Dpp10 Epha3 Agr2 Lamc1 Tnf Efcab7 Anxa13 Snx27 Akap5 Mesd Stx4 Pick1 Myo5a Grip1 Itgb1 Stac Stx3 Myo5b
Zdhhc2 Pgrmc1 Dlg4 Sqstm1 Nrxn1 Agrn Atp2b4 Nkd2 Dpp6 Git1 Prkaca Nlgn2 Zdhhc5 Arf6
